Organism: Mus musculus
Source: Gene Ontology annotations
Aspect: molecular function
Evidence codes: IDA direct assay; IEA electronic annotation; IMP mutant phenotype; ISO sequence orthology; ISS sequence or structural similarity

Genes annotated directly (11):
- Gria1: enables, IDA PMID:1699805; ISO
- Gria2: enables, IDA PMID:14687553; ISO
- Gria3: enables, ISS; ISO
- Gria4: enables, ISS; ISO
- Grik1: enables, ISO; IEA
- Grik2: enables, IMP PMID:16354929; IDA PMID:31474366; ISO; IEA
- Grik3: enables, ISO; ISS; IEA
- Grik4: contributes to, ISO
- Grik5: contributes to, ISO; IEA
- Grin2a: contributes to, ISO | enables, ISO
- Grin2d: enables, ISO; IEA

Genes annotated directly: enables, ISO (4):
Grin2b, Grin2c, Grin1, Grin3a

Further genes annotated to more specific terms (3):
Grin3b, Grid2, Grid1

GO term: glutamate-gated receptor activity
Catalysis of the transmembrane transfer of an ion by a channel that opens when glutamate has been bound by the channel complex or one of its constituent parts.
Identifier: GO:0004970
Synonyms: ionotropic glutamate receptor activity
Parent terms: is a dicarboxylic acid transmembrane transporter activity; is a glutamate receptor activity; is a amino acid transmembrane transporter activity; is a transmitter-gated monoatomic ion channel activity
Child terms with annotated genes: AMPA glutamate receptor activity (6); NMDA glutamate receptor activity (7); kainate selective glutamate receptor activity (6); glutamate-gated calcium ion channel activity (10)
